Gene group: HOPS complex (VPS)
Species: Homo sapiens
Database: HGNC gene groups
Description: The HOPS tethering complex regulates late-endosomal tethering and shares several subunits with the CORVET complex that regulates early endosomal tethering. The membrane-targeting module in HOPS binds RILP (Rab interacting lysosomal protein). VPS11 acts as a molecular switch that binds either the CORVET complex specific TGFBRAP1 or HOPS specific VPS39/RILP thereby allowing selective targeting of these tethering complexes to early- or late endosomes to time fusion events in the endo/lysosomal pathway. References: PMID:26463206, PMID:25783203, PMID:27428774, PMID:25445562.
Identifier: HGNC group 1531
Parent terms: subgroup of VPS-C complexes

Members (6):
VPS33A, VPS41, VPS39, VPS16, VPS18, VPS11
